Pathway: 2,-deoxy-α-D-ribose 1-phosphate degradation
Species: Homo sapiens
Database: HumanCyc, ConsensusPathDB

Genes (6):
- ALDH1B1 (aldehyde dehydrogenase 1 family member B1)
- ALDH3A1 (aldehyde dehydrogenase 3 family member A1)
- ALDH3B1 (aldehyde dehydrogenase 3 family member B1)
- ALDH3B2 (aldehyde dehydrogenase 3 family member B2)
- DERA (deoxyribose-phosphate aldolase)
- PGM2 (phosphoglucomutase 2)
